# GOBP_REGULATION_OF_SISTER_CHROMATID_COHESION

Organism: Homo sapiens
Source: MSigDB 2026.2.Hs, GO biological process

regulation of sister chromatid cohesion

Members (19):
- ATRX (ATRX chromatin remodeler)
- AXIN2 (axin 2)
- BUB1 (BUB1 mitotic checkpoint serine/threonine kinase)
- C11orf98 (chromosome 11 open reading frame 98)
- CTCF (CCCTC-binding factor)
- CTNNB1 (catenin beta 1)
- DDX11 (DEAD/H-box helicase 11)
- ESPL1 (extra spindle pole bodies like 1, separase)
- FEN1 (flap structure-specific endonuclease 1)
- MACROH2A1 (macroH2A.1 histone)
- NAA10 (N-alpha-acetyltransferase 10, NatA catalytic subunit)
- NSMCE2 (NSE2 SUMO ligase component of SMC5/6 complex)
- RAD21 (RAD21 cohesin complex component)
- SLF1 (SMC5/6 complex localization factor 1)
- SLF2 (SMC5/6 complex localization factor 2)
- SMC5 (structural maintenance of chromosomes 5)
- TNKS (tankyrase)
- TRIR (telomerase RNA component interacting RNase)
- WAPL (WAPL cohesin release factor)

Exact source: GO:0007063
